microRNA set: medium-chain fatty acid biosynthetic process (GO:0051792)
Species: Homo sapiens
Database: miEAA, GO Annotations indirect mature

microRNAs (151):
hsa-miR-8086 hsa-miR-548d-3p hsa-miR-218-5p hsa-miR-1976 hsa-miR-4284 hsa-miR-4729 hsa-miR-155-5p hsa-miR-922 hsa-miR-3682-5p hsa-miR-1252-3p hsa-miR-4684-3p hsa-miR-18a-3p hsa-miR-548h-3p hsa-miR-1827 hsa-miR-3133 hsa-miR-498-5p hsa-miR-3155b hsa-miR-514a-3p hsa-miR-6827-3p hsa-miR-6742-3p hsa-miR-4476 hsa-miR-324-3p hsa-miR-1264 hsa-miR-4638-5p hsa-miR-570-5p
hsa-miR-15b-5p hsa-miR-1260a hsa-miR-127-5p hsa-miR-150-5p hsa-miR-26a-1-3p hsa-miR-6826-3p hsa-miR-424-5p hsa-miR-5571-5p hsa-miR-548bb-3p hsa-miR-4756-3p hsa-miR-302e hsa-miR-1294 hsa-miR-548j-3p hsa-miR-4271 hsa-miR-302d-3p hsa-miR-26b-5p hsa-miR-561-5p hsa-miR-939-3p hsa-miR-1307-3p hsa-miR-484 hsa-miR-16-5p hsa-miR-520c-3p hsa-miR-302a-3p hsa-miR-106a-5p hsa-miR-1252-5p
hsa-miR-196a-5p hsa-miR-6856-5p hsa-miR-548am-3p hsa-miR-4533 hsa-miR-520d-3p hsa-miR-514b-3p hsa-miR-8080 hsa-miR-1343-3p hsa-miR-93-5p hsa-miR-3679-3p hsa-miR-1224-3p hsa-miR-520g-3p hsa-miR-6890-3p hsa-miR-24-3p hsa-miR-2467-3p hsa-miR-26a-2-3p hsa-miR-372-3p hsa-miR-4772-3p hsa-miR-302b-3p hsa-miR-331-3p hsa-miR-6741-3p hsa-miR-6852-5p hsa-miR-4747-5p hsa-miR-548ba hsa-miR-4713-5p
hsa-miR-6134 hsa-miR-2116-3p hsa-miR-1244 hsa-miR-3919 hsa-miR-3161 hsa-miR-6801-3p hsa-miR-373-3p hsa-miR-548z hsa-miR-6876-5p hsa-miR-106b-5p hsa-miR-4699-3p hsa-miR-497-5p hsa-miR-548aw hsa-miR-527 hsa-miR-520a-3p hsa-miR-26a-5p hsa-miR-23a-5p hsa-miR-6838-5p hsa-miR-3646 hsa-miR-3155a hsa-miR-520e-3p hsa-miR-1229-3p hsa-miR-569 hsa-miR-186-5p hsa-miR-6882-3p
hsa-miR-4725-3p hsa-miR-493-3p hsa-miR-548aq-3p hsa-miR-548aj-3p hsa-miR-6867-3p hsa-miR-5196-5p hsa-miR-1260b hsa-miR-449c-3p hsa-miR-196b-5p hsa-miR-548x-3p hsa-miR-2053 hsa-miR-4710 hsa-miR-548ac hsa-miR-6758-5p hsa-miR-532-3p hsa-miR-17-5p hsa-miR-6778-3p hsa-miR-6830-5p hsa-miR-302c-3p hsa-miR-548ae-3p hsa-miR-629-3p hsa-miR-7854-3p hsa-miR-526b-3p hsa-miR-548ag hsa-miR-335-5p
hsa-miR-520b-3p hsa-miR-6783-3p hsa-miR-186-3p hsa-miR-6783-5p hsa-miR-20b-5p hsa-miR-15a-5p hsa-miR-599 hsa-miR-92a-3p hsa-miR-195-5p hsa-miR-221-3p hsa-miR-518a-5p hsa-miR-548ai hsa-miR-33a-3p hsa-miR-33b-5p hsa-miR-512-3p hsa-miR-520h hsa-miR-6780b-5p hsa-miR-340-3p hsa-miR-20a-5p hsa-miR-519d-3p hsa-miR-23b-5p hsa-miR-33a-5p hsa-miR-5696 hsa-miR-548ah-3p hsa-miR-6810-3p
hsa-miR-6828-5p
